Organism: Mus musculus
Source: RegNetwork

Targets (6):
Smarca4, Esr1, Emx1, Arid1b, Pbrm1, Nfe2

Regulator: Kdm4b (lysine (K)-specific demethylase 4B)
